microRNA set: defense response to Gram-negative bacterium (GO:0050829)
Species: Homo sapiens
Database: miEAA, GO Annotations indirect mature

microRNAs (518):
hsa-let-7a-2-3p, hsa-let-7a-3p, hsa-let-7a-5p, hsa-let-7b-3p, hsa-let-7b-5p, hsa-let-7c-3p, hsa-let-7c-5p, hsa-let-7d-5p, hsa-let-7e-5p, hsa-let-7f-1-3p, hsa-let-7f-5p, hsa-let-7g-3p, hsa-let-7g-5p, hsa-let-7i-5p, hsa-miR-1-3p, hsa-miR-103a-2-5p, hsa-miR-103b, hsa-miR-106a-3p, hsa-miR-106a-5p, hsa-miR-106b-5p, hsa-miR-107, hsa-miR-10a-5p, hsa-miR-10b-3p, hsa-miR-1180-3p, hsa-miR-1184,
hsa-miR-1199-3p, hsa-miR-1205, hsa-miR-1206, hsa-miR-122-5p, hsa-miR-1225-3p, hsa-miR-1228-3p, hsa-miR-122b-5p, hsa-miR-1233-3p, hsa-miR-1233-5p, hsa-miR-1237-3p, hsa-miR-124-3p, hsa-miR-124-5p, hsa-miR-1247-3p, hsa-miR-1248, hsa-miR-1251-3p, hsa-miR-125a-3p, hsa-miR-125b-5p, hsa-miR-126-5p, hsa-miR-127-5p, hsa-miR-1277-3p, hsa-miR-1277-5p, hsa-miR-1281, hsa-miR-129-5p, hsa-miR-1292-3p, hsa-miR-1292-5p,
hsa-miR-1301-3p, hsa-miR-1304-3p, hsa-miR-1304-5p, hsa-miR-1307-3p, hsa-miR-130a-3p, hsa-miR-130a-5p, hsa-miR-130b-3p, hsa-miR-135a-5p, hsa-miR-135b-5p, hsa-miR-136-5p, hsa-miR-138-5p, hsa-miR-139-5p, hsa-miR-142-3p, hsa-miR-143-3p, hsa-miR-143-5p, hsa-miR-145-5p, hsa-miR-1468-3p, hsa-miR-146a-5p, hsa-miR-146b-5p, hsa-miR-148a-3p, hsa-miR-148a-5p, hsa-miR-148b-3p, hsa-miR-149-5p, hsa-miR-150-5p, hsa-miR-152-3p,
hsa-miR-153-5p, hsa-miR-1537-3p, hsa-miR-155-5p, hsa-miR-15a-5p, hsa-miR-16-2-3p, hsa-miR-16-5p, hsa-miR-17-3p, hsa-miR-17-5p, hsa-miR-181a-5p, hsa-miR-181b-2-3p, hsa-miR-182-5p, hsa-miR-1827, hsa-miR-183-3p, hsa-miR-186-3p, hsa-miR-186-5p, hsa-miR-187-5p, hsa-miR-1908-3p, hsa-miR-190a-3p, hsa-miR-1910-3p, hsa-miR-1915-3p, hsa-miR-192-5p, hsa-miR-193b-5p, hsa-miR-195-3p, hsa-miR-196a-3p, hsa-miR-1976,
hsa-miR-19b-1-5p, hsa-miR-19b-2-5p, hsa-miR-202-3p, hsa-miR-203a-3p, hsa-miR-204-5p, hsa-miR-2052, hsa-miR-20a-3p, hsa-miR-20a-5p, hsa-miR-20b-5p, hsa-miR-21-5p, hsa-miR-2115-3p, hsa-miR-212-5p, hsa-miR-214-3p, hsa-miR-215-3p, hsa-miR-215-5p, hsa-miR-216a-5p, hsa-miR-218-2-3p, hsa-miR-218-5p, hsa-miR-219a-1-3p, hsa-miR-22-3p, hsa-miR-221-5p, hsa-miR-223-3p, hsa-miR-223-5p, hsa-miR-224-5p, hsa-miR-2276-5p,
hsa-miR-23a-3p, hsa-miR-23b-3p, hsa-miR-23c, hsa-miR-24-3p, hsa-miR-2467-5p, hsa-miR-2682-5p, hsa-miR-26a-5p, hsa-miR-26b-5p, hsa-miR-300, hsa-miR-301a-3p, hsa-miR-301b-3p, hsa-miR-302a-3p, hsa-miR-302b-3p, hsa-miR-302c-3p, hsa-miR-302d-3p, hsa-miR-302e, hsa-miR-302f, hsa-miR-30a-5p, hsa-miR-30b-5p, hsa-miR-30c-5p, hsa-miR-30d-5p, hsa-miR-30e-5p, hsa-miR-31-5p, hsa-miR-3119, hsa-miR-3120-3p,
hsa-miR-3123, hsa-miR-3135b, hsa-miR-3145-5p, hsa-miR-3153, hsa-miR-3158-5p, hsa-miR-3160-3p, hsa-miR-3160-5p, hsa-miR-3161, hsa-miR-3176, hsa-miR-3188, hsa-miR-3190-5p, hsa-miR-3191-5p, hsa-miR-320a-3p, hsa-miR-320b, hsa-miR-324-3p, hsa-miR-329-3p, hsa-miR-331-5p, hsa-miR-335-3p, hsa-miR-335-5p, hsa-miR-338-3p, hsa-miR-339-5p, hsa-miR-33a-5p, hsa-miR-33b-5p, hsa-miR-342-3p, hsa-miR-346,
hsa-miR-34a-5p, hsa-miR-34b-3p, hsa-miR-34b-5p, hsa-miR-34c-5p, hsa-miR-3609, hsa-miR-361-5p, hsa-miR-3613-3p, hsa-miR-3614-3p, hsa-miR-3619-3p, hsa-miR-362-3p, hsa-miR-3622a-3p, hsa-miR-3622b-3p, hsa-miR-3650, hsa-miR-3652, hsa-miR-3658, hsa-miR-365a-3p, hsa-miR-3664-5p, hsa-miR-3665, hsa-miR-3666, hsa-miR-3667-3p, hsa-miR-3680-3p, hsa-miR-3689d, hsa-miR-3691-3p, hsa-miR-371a-5p, hsa-miR-371b-5p,
hsa-miR-372-3p, hsa-miR-372-5p, hsa-miR-373-3p, hsa-miR-373-5p, hsa-miR-374a-5p, hsa-miR-374c-3p, hsa-miR-375-3p, hsa-miR-377-5p, hsa-miR-378a-5p, hsa-miR-381-3p, hsa-miR-3919, hsa-miR-3922-3p, hsa-miR-3922-5p, hsa-miR-3924, hsa-miR-3928-5p, hsa-miR-3934-5p, hsa-miR-3935, hsa-miR-3941, hsa-miR-3975, hsa-miR-3977, hsa-miR-410-3p, hsa-miR-412-3p, hsa-miR-423-5p, hsa-miR-424-5p, hsa-miR-4252,
hsa-miR-4257, hsa-miR-4267, hsa-miR-4279, hsa-miR-4284, hsa-miR-4290, hsa-miR-4295, hsa-miR-4304, hsa-miR-4312, hsa-miR-4325, hsa-miR-4328, hsa-miR-4330, hsa-miR-4418, hsa-miR-4430, hsa-miR-4435, hsa-miR-4438, hsa-miR-4446-5p, hsa-miR-4452, hsa-miR-4455, hsa-miR-4458, hsa-miR-4464, hsa-miR-4469, hsa-miR-4477a, hsa-miR-4477b, hsa-miR-4485-5p, hsa-miR-4486,
hsa-miR-4487, hsa-miR-449c-5p, hsa-miR-4500, hsa-miR-450a-1-3p, hsa-miR-450b-5p, hsa-miR-4510, hsa-miR-451a, hsa-miR-4529-5p, hsa-miR-4530, hsa-miR-4537, hsa-miR-454-3p, hsa-miR-455-3p, hsa-miR-4638-5p, hsa-miR-4649-5p, hsa-miR-4659a-3p, hsa-miR-4659b-3p, hsa-miR-4660, hsa-miR-4668-3p, hsa-miR-4668-5p, hsa-miR-4678, hsa-miR-4684-5p, hsa-miR-4694-3p, hsa-miR-4695-3p, hsa-miR-4698, hsa-miR-4705,
hsa-miR-4708-5p, hsa-miR-4722-3p, hsa-miR-4724-5p, hsa-miR-4726-3p, hsa-miR-4731-5p, hsa-miR-4738-3p, hsa-miR-4742-3p, hsa-miR-4743-3p, hsa-miR-4748, hsa-miR-4753-3p, hsa-miR-4753-5p, hsa-miR-4755-3p, hsa-miR-4755-5p, hsa-miR-4757-5p, hsa-miR-4762-5p, hsa-miR-4766-3p, hsa-miR-4768-5p, hsa-miR-4770, hsa-miR-4772-3p, hsa-miR-4777-3p, hsa-miR-4778-3p, hsa-miR-4778-5p, hsa-miR-4789-5p, hsa-miR-4793-3p, hsa-miR-4793-5p,
hsa-miR-4795-3p, hsa-miR-4796-3p, hsa-miR-4797-5p, hsa-miR-485-5p, hsa-miR-486-5p, hsa-miR-494-3p, hsa-miR-495-3p, hsa-miR-498-5p, hsa-miR-5006-3p, hsa-miR-5007-3p, hsa-miR-500b-3p, hsa-miR-501-3p, hsa-miR-501-5p, hsa-miR-5011-5p, hsa-miR-502-3p, hsa-miR-504-3p, hsa-miR-5047, hsa-miR-505-3p, hsa-miR-507, hsa-miR-508-5p, hsa-miR-509-3-5p, hsa-miR-509-5p, hsa-miR-510-3p, hsa-miR-511-3p, hsa-miR-512-3p,
hsa-miR-515-5p, hsa-miR-5186, hsa-miR-518a-5p, hsa-miR-5197-5p, hsa-miR-519d-3p, hsa-miR-519d-5p, hsa-miR-519e-5p, hsa-miR-520a-3p, hsa-miR-520b-3p, hsa-miR-520c-3p, hsa-miR-520d-3p, hsa-miR-520e-3p, hsa-miR-520g-3p, hsa-miR-520h, hsa-miR-526b-3p, hsa-miR-526b-5p, hsa-miR-527, hsa-miR-544a, hsa-miR-544b, hsa-miR-548ae-3p, hsa-miR-548ah-3p, hsa-miR-548ah-5p, hsa-miR-548aj-3p, hsa-miR-548am-3p, hsa-miR-548aq-3p,
hsa-miR-548at-3p, hsa-miR-548at-5p, hsa-miR-548aw, hsa-miR-548ay-3p, hsa-miR-548az-5p, hsa-miR-548c-3p, hsa-miR-548g-3p, hsa-miR-548j-3p, hsa-miR-548l, hsa-miR-548n, hsa-miR-548p, hsa-miR-548t-5p, hsa-miR-548v, hsa-miR-548x-3p, hsa-miR-557, hsa-miR-5571-5p, hsa-miR-558, hsa-miR-5580-3p, hsa-miR-5582-3p, hsa-miR-5587-5p, hsa-miR-5589-3p, hsa-miR-5589-5p, hsa-miR-561-5p, hsa-miR-562, hsa-miR-5680,
hsa-miR-5688, hsa-miR-5692a, hsa-miR-5693, hsa-miR-5695, hsa-miR-5697, hsa-miR-5698, hsa-miR-570-3p, hsa-miR-574-5p, hsa-miR-577, hsa-miR-578, hsa-miR-582-5p, hsa-miR-584-5p, hsa-miR-599, hsa-miR-603, hsa-miR-605-3p, hsa-miR-6071, hsa-miR-6077, hsa-miR-6086, hsa-miR-6088, hsa-miR-6127, hsa-miR-6129, hsa-miR-6130, hsa-miR-6133, hsa-miR-6134, hsa-miR-615-3p,
hsa-miR-616-5p, hsa-miR-619-5p, hsa-miR-627-3p, hsa-miR-630, hsa-miR-636, hsa-miR-640, hsa-miR-642a-5p, hsa-miR-648, hsa-miR-6499-3p, hsa-miR-6504-3p, hsa-miR-6509-5p, hsa-miR-6511a-3p, hsa-miR-6511a-5p, hsa-miR-6511b-3p, hsa-miR-6511b-5p, hsa-miR-6512-3p, hsa-miR-6514-3p, hsa-miR-6515-3p, hsa-miR-6516-5p, hsa-miR-652-3p, hsa-miR-653-5p, hsa-miR-656-5p, hsa-miR-657, hsa-miR-661, hsa-miR-6720-5p,
hsa-miR-6727-3p, hsa-miR-6728-3p, hsa-miR-6729-5p, hsa-miR-6733-5p, hsa-miR-6734-3p, hsa-miR-6736-3p, hsa-miR-6738-3p, hsa-miR-6739-5p, hsa-miR-6740-3p, hsa-miR-6741-3p, hsa-miR-6744-3p, hsa-miR-6747-3p, hsa-miR-6749-3p, hsa-miR-6754-3p, hsa-miR-676-5p, hsa-miR-6760-5p, hsa-miR-6764-5p, hsa-miR-6765-5p, hsa-miR-6773-3p, hsa-miR-6778-3p, hsa-miR-6778-5p, hsa-miR-6787-3p, hsa-miR-6789-3p, hsa-miR-6790-3p, hsa-miR-6799-5p,
hsa-miR-6806-3p, hsa-miR-6806-5p, hsa-miR-6807-5p, hsa-miR-6808-5p, hsa-miR-6809-3p, hsa-miR-6811-5p, hsa-miR-6817-3p, hsa-miR-6821-3p, hsa-miR-6828-3p, hsa-miR-6833-3p, hsa-miR-6837-3p, hsa-miR-6840-3p, hsa-miR-6845-3p, hsa-miR-6847-5p, hsa-miR-6849-3p, hsa-miR-6851-5p, hsa-miR-6853-3p, hsa-miR-6853-5p, hsa-miR-6854-5p, hsa-miR-6856-3p, hsa-miR-6867-5p, hsa-miR-6868-3p, hsa-miR-6869-5p, hsa-miR-6872-3p, hsa-miR-6873-3p,
hsa-miR-6873-5p, hsa-miR-6878-3p, hsa-miR-6879-3p, hsa-miR-6880-5p, hsa-miR-6882-5p, hsa-miR-6884-5p, hsa-miR-6885-3p, hsa-miR-6890-3p, hsa-miR-6892-3p, hsa-miR-6893-5p, hsa-miR-6894-3p, hsa-miR-6894-5p, hsa-miR-7-5p, hsa-miR-7110-3p, hsa-miR-7151-3p, hsa-miR-7154-3p, hsa-miR-7156-3p, hsa-miR-7158-5p, hsa-miR-758-5p, hsa-miR-760, hsa-miR-764, hsa-miR-765, hsa-miR-766-3p, hsa-miR-766-5p, hsa-miR-767-3p,
hsa-miR-7703, hsa-miR-7847-3p, hsa-miR-7856-5p, hsa-miR-8064, hsa-miR-8485, hsa-miR-873-3p, hsa-miR-874-5p, hsa-miR-877-3p, hsa-miR-9-5p, hsa-miR-92a-3p, hsa-miR-93-5p, hsa-miR-936, hsa-miR-939-3p, hsa-miR-940, hsa-miR-942-5p, hsa-miR-98-3p, hsa-miR-98-5p, hsa-miR-99a-5p
